CAMK2D (calcium/calmodulin dependent protein kinase II delta)
Homo sapiens, KEA3, STRING.bind library

Content: physical partners from STRING

Interacting proteins (46):
ACTN2, AKAP9, APBA1, APBA2, APBA3, CALM1, CALM2, CALM3, CALML3, CALML4, CALML5, CALML6, CAMK2A, CAMK2B, CAMK2G, CAMK4, CARD10, CARD11, CARD14, CD5, DLG1, DLG2, DLG3, DLG4, DLG5,
GRIN1, GRIN2A, GRIN2B, GRIN2C, GRIN2D, LIN7A, LIN7B, LIN7C, NEFL, NLGN1, NLGN2, NLGN3, NLGN4X, PATJ, PDZD2, PLCB1, PLCB2, PLCB3, PLCB4, RASGRF1, RASGRF2
